# GEMCITABINE HYDROCHLORIDE

Organism: Homo sapiens
Source: DSigDB
Evidence: text mining of abstracts

Genes named with it (177):
- HSPB2: PMID 20682980, 20682980, 22641665, 22641665, 24280570, 24403454
- OPTN: PMID 24556620, 24556620, 22532602, 23111540, 22076568, 22020984
- STAT3: PMID 20209387, 23845849, 22348037, 22348037, 24785258, 23056374
- CEACAM3: PMID 20467352, 23127528, 22202316, 24890357, 21455624, 23019943
- AURKB: PMID 22399597, 23483975, 23569008, 22797386, 22710732, 24940694
- HBA1: PMID 23393331, 22102891, 23874680, 22028623, 19908231, 24807156
- TCOF1: PMID 24919654, 21680302, 21365467, 22757972, 24954781, 20884249
- GCK: PMID 20940530, 19882157, 21999932, 20064725, 21425153, 24082115
- CHEK2: PMID 22111927, 21707865, 22843495, 23855452, 24402132, 21750216
- TRPM2: PMID 22967941, 22198426, 21630085, 24671452, 23670183
- ABCC3 (ATP binding cassette subfamily C member 3): PMID 23320839, 20824050, 20436341, 22580602, 22907845
- XIAP: PMID 21743963, 23440366, 22340651, 20332237, 22378302, 22200743
- KIT: PMID 21177151, 20714148, 20209107, 21212155, 21529991
- TAOK1: PMID 24196082, 22699931, 22883954, 22322379, 21843371, 23217280
- TNFRSF10B (TNF receptor superfamily member 10b): PMID 20660600, 20660600, 20496264, 24403266, 24403659, 20878528
- ABCC5: PMID 24212609, 24366069, 21757252, 21116627, 20824050, 23664167
- MICA: PMID 25075096, 25075096, 21873167, 21873167, 24278143, 24393861
- AK5: PMID 23665458, 24614947, 23616084, 20978761, 23539344, 20461379
- TRAPPC9: PMID 23555699, 23679574, 22642666, 22605934, 23963802, 22815861
- MUC16: PMID 22961710, 20719935, 24511239, 20406710, 20847613, 23914849
- NFKB2: PMID 20428806, 22325559, 20038829, 24075517, 22618517, 20567622
- SLC28A3 (solute carrier family 28 member 3): PMID 23934611, 24300978, 22173087, 24361227, 22838949
- MAPK3: PMID 23569008, 22967941, 20699664, 21130731, 24835302, 21148071
- GINS1: PMID 21331354, 23340176, 23017148, 22020928, 24353313
- CD24: PMID 24141108, 22787433, 24612587, 22340650, 20683663, 23649709
- APP: PMID 22351932, 23758084, 23827653, 24022491, 23202296, 24555978
- CDK1 (cyclin dependent kinase 1): PMID 23327193, 21389100, 20406171, 20053762, 24365782, 21768779
- OXSM: PMID 21706279, 21225314, 23679284, 22517425, 22456329, 22723862
- CYREN: PMID 22536446, 24491802, 24038282, 23886213, 22938439, 20647722
- CDH2: PMID 24398967, 20091050, 20091050, 20091050, 20589377, 20573371
- SLC28A2 (solute carrier family 28 member 2): PMID 20854794, 21590444, 22356238, 24170548, 19961845, 20028759
- ADAMTS13: PMID 23218588, 19421710, 22901137, 22360362, 22536237, 20119714
- RAF1: PMID 24107447, 23320839, 21212155, 21636554, 22907845
- NSG1: PMID 23541946, 24008735, 23899521, 24504082, 22020984, 21154747
- PGP: PMID 21226944, 24200995, 21334742, 19966835, 22552257, 23900458
- TIMM8A: PMID 24403454, 22610788, 23691072, 22057484, 22835954, 23441192
- MIR21: PMID 22001830, 23177026, 23564788, 24217644, 20388782, 21738581
- MYC: PMID 24684846, 21316338, 20590594, 24504118, 20137856, 21935918
- REG3A: PMID 19901957, 22864469, 19639316, 23972793, 21205085
- CSF3 (colony stimulating factor 3): PMID 20407240, 21720184, 24523620, 24322413, 20142722, 19525302
- SETD2: PMID 24575976, 22168771, 24729221, 21556798, 22263802, 23740244
- VIM: PMID 20589377, 22883954, 23382894, 20683663, 22322379, 25024609
- ERBB3: PMID 20465533, 19901115, 20726858, 24282274, 22458527, 22458527
- IGFBP1 (insulin like growth factor binding protein 1): PMID 21965739, 23741071, 20066734, 20066734, 24097873, 24390424
- TYMS: PMID 21898089, 22091436, 23482788, 19593565, 24457236, 21205085
- AAA1: PMID 23799850, 24075517, 22825331, 23900458, 22838949
- TAS2R62P: PMID 21613821, 21508395, 23619988, 23696131, 23244121, 21368455
- BTC: PMID 24901131, 21160263, 22318523, 24351397, 21087480
- SLC22A3 (solute carrier family 22 member 3): PMID 22340650, 23073476, 20683663, 21124914, 23036582, 24894821
- IGLL3P (immunoglobulin lambda like polypeptide 3, pseudogene): PMID 22074002, 24240137, 23369246, 22783823, 24947606, 22198426
- TNF (tumor necrosis factor): PMID 23341531, 23219147, 22797388, 20064725, 24204567, 24204567
- CYP2C8: PMID 20458282, 20458282, 21152861, 21585235, 24040438
- COG3: PMID 20803052, 24416138, 21212155, 24146220, 21087480
- CD4: PMID 24308838, 23225438, 23341700, 22230406, 22790106, 24780756
- DCTD: PMID 22838950, 21205085, 22838949, 20665488, 22404148, 20028759
- WEE1: PMID 23327193, 21389100, 24365782, 22072567, 20107315, 23520471
- BCL2: PMID 21382956, 19823097, 22679728, 21542284, 21537842, 22159556
- AURKC: PMID 23153503, 20103597, 20103597, 22892842, 22892842, 22535157
- PDSS1: PMID 23340176, 24684846, 23178452, 23338123, 24344235, 23026911
- MMP2: PMID 22876305, 21954965, 22699931, 24147037, 23382894, 22427101
- POLD4: PMID 23033007, 22710877, 24082115, 22366483, 24556918
- CYLD (CYLD lysine 63 deubiquitinase): PMID 22927951, 23756758, 23791684, 23707714, 24810394, 21532882
- IL10: PMID 22731825, 21389873, 23429495, 22020984, 20386495, 20964639
- TENM1: PMID 23983701, 24393957, 22202404, 23314034, 23413951, 24063279
- HSPA4: PMID 22047770, 24389382, 23635652, 21889367, 20082116, 24718854
- PHETA1: PMID 23616084, 20590594, 23371859, 21546712, 21918037, 21918037
- SMAD4: PMID 21742805, 24859161, 23298711, 22753594, 22753594
- ANXA2: PMID 22726648, 22750966, 20686216, 20686216, 24727000, 24727000
- PRDX2: PMID 24222118, 24460329, 24401833, 24883056, 21636554, 24986485
- TACR2 (tachykinin receptor 2): PMID 24212636, 23650783, 23650783, 21630164, 23451142, 22963768
- ABCG2: PMID 22155850, 22923052, 20683663, 21673909, 24883056, 24129235
- DCK: PMID 22093835, 21832002, 21851843, 22425885, 22132977, 20669326
- BID: PMID 21556747, 21559248, 20670085, 20881475, 24297682, 21670972
- CDCA7L: PMID 21851843, 22425885, 22425885, 22425885, 22670179, 22670179
- CDKN2A: PMID 22406595, 21836633, 21187469, 21187469, 21187469, 21673909
- CXCL12: PMID 24785258, 23740244, 21045835, 24097873, 21532882, 21532882
- NLRP1: PMID 22297839, 24393873, 22241369, 23124112, 24704296
- DHFR: PMID 21945432, 21945432, 24204632, 19593565, 24909911
- SERPINA1: PMID 21590444, 21156465, 21750216, 23007409, 23397475
- MUC5AC (mucin 5AC, oligomeric mucus/gel-forming): PMID 23946872, 20303649, 22326466, 22266985, 22580602, 24278292
- PGR: PMID 22526226, 24255838, 23341813, 24126575, 20798217, 24804820
- CD8A: PMID 23341700, 24393861, 22996369, 19196381, 22230406, 20855451
- TFE3: PMID 25076328, 21864475, 23661005, 24737778, 24085787, 22973962
- SLC29A1: PMID 22580938, 24281217, 25076337, 22426593, 20578980, 24301456
- ELF3: PMID 23124118, 23591345, 22593446, 21542284, 23440366, 20960189
- ALK: PMID 23714542, 22973962, 21051275, 22789917, 24712007
- CD44: PMID 23384419, 24141108, 21864475, 22787433, 23791684, 24612587
- CASP9: PMID 21418860, 22159556, 21805032, 21331750, 22117968, 21425153
- KRT6B: PMID 22302349, 20422030, 21148613, 24185383, 20927525, 24297682
- PPARG: PMID 21957028, 21673052, 21680302, 22876305, 22360362, 22210381
- DPYS: PMID 24152955, 21898089, 22086444, 21617862, 20944490
- NONO: PMID 22973297, 22347373, 22347373, 22590527, 23936393, 23936393
- TCHP: PMID 24107447, 23359225, 22399498, 21894434, 23579097, 23397475
- ESR1: PMID 24255838, 23341813, 24126575, 24917012, 22815861, 24804820
- JPT1: PMID 23402814, 22752426, 23568245, 24894821, 24555978, 24998655
- ALB: PMID 23594566, 21099223, 19829097, 23918602, 23829232, 23475103
- GJA1: PMID 21388975, 22226139, 22161782, 22161782, 24742583
- EGF: PMID 23291111, 21871505, 22111744, 20397918, 23323149, 21585703
- KRT19: PMID 22425913, 23728094, 22118304, 21976532, 21976532, 24278292
- CD40: PMID 24097857, 21436454, 20467921, 23983255, 20604681, 24582211
- ETFB: PMID 23864625, 23864625, 20332697, 21412040, 20592389, 24947606
- FLT1: PMID 20159523, 21921646, 21735354, 21404005, 21868546, 21868546
- ZNF135 (zinc finger protein 135): PMID 21720989, 24155781, 23739738, 22199316, 24908815
- HPD (4-hydroxyphenylpyruvate dioxygenase): PMID 21178721, 20927318, 22864469, 24807584, 24156020
- KDR: PMID 19930156, 19930156, 22202233, 22202233, 22906006, 22876305
- PLXNA3 (plexin A3): PMID 24080957, 22907974, 20413322, 22350024, 23912692, 20352216
- IL2RG: PMID 19823097, 21388063, 23451142, 21542972, 24519751
- SPARC: PMID 24562449, 23849556, 23846927, 21969517, 24687799, 25030587
- EPHB2: PMID 22967941, 24551272, 21277645, 23497499, 23320839, 24785258
- ERBB2: PMID 20465533, 20647696, 22084374, 22350024, 22094934, 20592389
- WT1: PMID 24509173, 22273718, 21150717, 21607557, 21607557
- MCL1 (MCL1 apoptosis regulator, BCL2 family member): PMID 19823097, 22910914, 21566062, 23541946, 23676600, 21725212
- IL2: PMID 22084620, 22084620, 23215436, 23225438, 24947606, 23328290
- GEM: PMID 20012234, 21131555, 24393908, 24393950, 24393953, 25004114
- ZNF77: PMID 21720989, 23819368, 22368893, 23706253, 23275643, 22914978
- F9: PMID 22773551, 22076568, 22076568, 22076568, 24519751, 24519751
- CYCS: PMID 21242120, 21438405, 21805032, 21464824, 21305255, 22320973
- KALRN: PMID 21633318, 24359526, 19960343, 20501833, 22825331, 23222511
- CASP3: PMID 23995783, 21225236, 20651363, 21633667, 23591345, 23142291
- NCAM1: PMID 23241562, 21226894, 20702104, 23040326, 22789917
- APOBEC3B (apolipoprotein B mRNA editing enzyme catalytic subunit 3B): PMID 23143189, 21304503, 22585991, 20213492, 23730523, 21625252
- CDK2 (cyclin dependent kinase 2): PMID 21768779, 23872419, 21652059, 21652059, 23053941
- GLI1: PMID 23626687, 22486854, 22027695, 24519751, 23990729
- NFKB1: PMID 21542284, 20038829, 20388782, 20137856, 20302733, 19880242
- BCL2L1: PMID 20467921, 20590594, 22057484, 23792592, 20137856, 21566062
- LDHA: PMID 21784150, 20564116, 22317952, 20462979, 24178759, 23241562
- VEGFA: PMID 21706279, 21521158, 24369230, 23774791, 22731825, 24717824
- TSC1: PMID 24836307, 21536687, 21412023, 21791630, 22590527, 24415439
- CSF2 (colony stimulating factor 2): PMID 24091850, 24919654, 23215436, 24292263, 24947606, 22864875
- NKX2-1: PMID 21277477, 21160807, 24457236, 23169292, 23040326
- GYPE: PMID 25076337, 22815703, 21150467, 23053265, 24129235, 21585235
- PARP2: PMID 24343588, 23142291, 20647696, 23696131, 20940192, 20940192
- CHEK1: PMID 21131555, 23593991, 23820871, 24626090, 23483975, 24838526
- IL27: PMID 23034169, 23202296, 22142827, 23802098, 23590467
- RNASEH2A: PMID 23041978, 22513291, 21743023, 21610153, 24413065, 20103639
- BRCA1: PMID 21613821, 24591771, 20512334, 21633318, 21157449, 21370501
- IGLL2P: PMID 20110805, 20142722, 22237116, 18818110, 23562233, 20075714
- ERCC1: PMID 24326865, 22704123, 24935625, 22613334, 23086647, 24591771
- CASP8 (caspase 8): PMID 22210381, 21331750, 22641480, 22241962, 24128051, 24337869
- IFNA1: PMID 24670807, 22024742, 21680779, 21347515, 22996369, 22714286
- ATR: PMID 23873850, 20501833, 22825331, 23222511, 24672057, 23548269
- DDR2: PMID 22101930, 22372497, 22958871, 23064407, 20397918, 23030589
- EGFR: PMID 21871505, 20496260, 20159523, 22571859, 21104328, 21521158
- PSEN2: PMID 20163915, 19380175, 23643177, 23679574, 22700002, 23244121
- PAX3: PMID 22334000, 21720559, 23133524, 23496196, 20495354, 22952775
- CDT1: PMID 20455850, 19238328, 22159556, 22155850, 23440366, 22168771
- SLC28A1: PMID 21284703, 21220199, 22644860, 20734919, 20734919, 21343396
- HSD17B1: PMID 23071857, 24393908, 24278411, 22076649, 24141108, 23661005
- CEBPZ: PMID 25009738, 20942843, 23965902, 22136378, 22266985, 21761371
- ASRGL1: PMID 23108598, 22811078, 24481637, 24063279, 25081726, 23864708
- RPN2: PMID 22331838, 22270151, 21224687, 20147856, 20414022, 20467352
- INS: PMID 20656693, 21873167, 22864469, 23314034, 22406592, 21773080
- EIF4A1 (eukaryotic translation initiation factor 4A1): PMID 22012255, 22797067, 24260583, 24260583, 23289910
- SMARCA5: PMID 24953335, 23229642, 23229642, 23229642, 23474558
- TNFSF10: PMID 24204567, 20878528, 22573342, 21725212, 23525071
- CDK4: PMID 20490800, 22873289, 23233819, 23872419, 22952775, 24009843
- AFP: PMID 24282469, 20075738, 20948270, 21058409, 24481592, 24917010
- PR@: PMID 22095246, 23189269, 21621289, 23624911, 20300978, 22202402
- H2AX: PMID 23898228, 24996846, 21482692, 22825331, 23222511, 21750216
- XRCC1: PMID 21298497, 21355978, 22551904, 20459144, 22026922, 21264830
- THBS1: PMID 21157449, 24729221, 23649709, 23019415, 23019415, 21532882
- MIA: PMID 23836505, 23018618, 22526154, 24836307, 24324975, 23300736
- HRAS: PMID 20208318, 21862683, 20824720, 23435671, 19889608, 21680302
- HBB (hemoglobin subunit beta): PMID 22691757, 22469710, 21839579, 22360362, 23763511, 23075680
- MTOR: PMID 20673698, 24511239, 21479988, 22020918, 20460539, 23539498
- IL6 (interleukin 6): PMID 23828517, 23591198, 23116756, 20064725, 24867356, 23458624
- PAK3: PMID 23845849, 21556798, 22681698, 22681698, 21750216, 21152861
- ABCA1: PMID 23635800, 22797386, 22318523, 23033007, 21130731, 23378339
- ATP8A2: PMID 22892842, 23691072, 22490700, 20931262, 23320839, 25015789
- TP53: PMID 22353361, 24507760, 20660381, 21377279, 20455200, 21389100
- PCNA: PMID 20041350, 21281431, 24574398, 21720559, 24819705, 22952775
- CSH1: PMID 20547104, 23600307, 22427797, 19196381, 22487525
- MMP9 (matrix metallopeptidase 9): PMID 21978934, 21978934, 21954965, 22340651, 22918079, 23382894
- ATM: PMID 23834355, 24222119, 23873850, 22291137, 20160494, 23394575
- TUBE1: PMID 21216936, 24202729, 22326466, 23482788, 22424944, 19956857
- PTEN: PMID 22211100, 24217644, 20388782, 24460329, 23741071, 24201777
- ICAM1: PMID 24582211, 20531411, 19908231, 21935918, 24807156, 24097873
